# galactosidase activity

Organism: Homo sapiens
Source: Harmonizome dataset GO Molecular Function Annotations 2025
Set type: molecular function
Association: gene-molecular function associations from curated gene annotations
Measurement: association by literature curation

Catalysis of the hydrolysis of galactosyl compounds, substances containing a group derived from a cyclic form of galactose or a galactose derivative. (Gene Ontology, GO_0015925)

Genes (7):
- GLB1L2 (galactosidase beta 1 like 2)
- GLB1L (galactosidase beta 1 like)
- GLB1 (galactosidase beta 1)
- NAT8 (N-acetyltransferase 8 (putative))
- NAGA (alpha-N-acetylgalactosaminidase)
- GBA3 (glucosylceramidase beta 3 (gene/pseudogene))
- GLB1L3 (galactosidase beta 1 like 3)

Link: http://amigo.geneontology.org/amigo/term/GO:0015925
